GO term: response to dexamethasone
Species: Homo sapiens
Database: Gene Ontology annotations
Description: Any process that results in a change in state or activity of a cell or an organism (in terms of movement, secretion, enzyme production, gene expression, etc.) as a result of a dexamethasone stimulus.
Identifier: GO:0071548
Synonyms: response to dexamethasone stimulus
Parent terms: is a response to glucocorticoid; is a response to ketone
Child terms with annotated genes: cellular response to dexamethasone stimulus (17)
Aspect: biological process
Evidence codes: IEA electronic annotation

Genes annotated directly: involved in, IEA (15):
- CLDN1 (claudin 1)
- CPS1 (carbamoyl-phosphate synthase 1)
- EDN1 (endothelin 1)
- EPO (erythropoietin)
- FOXO3 (forkhead box O3)
- GBA1 (glucosylceramidase beta 1)
- GHSR (growth hormone secretagogue receptor)
- PCK2 (phosphoenolpyruvate carboxykinase 2, mitochondrial)
- PCNA (proliferating cell nuclear antigen)
- PIK3CA (phosphatidylinositol-4,5-bisphosphate 3-kinase catalytic subunit alpha)
- POR (cytochrome p450 oxidoreductase)
- TAT (tyrosine aminotransferase)
- TBX21 (T-box transcription factor 21)
- TDO2 (tryptophan 2,3-dioxygenase)
- UCP2 (uncoupling protein 2)

Further genes annotated to more specific terms (16):
TGFB1, TBX2, SRD5A1, ATP5F1A, AXIN2, ERRFI1, SERPINF1, PCK1, AQP1, ASS1, NR3C1, FECH, USP8, CFLAR, TFAP4, CASP9
